Organism: Canis lupus familiaris
Source: Gene Ontology annotations
Aspect: molecular function
Evidence codes: IBA biological aspect of ancestor; IEA electronic annotation

Genes annotated directly (4):
- ACADVL: enables, IEA
- ACADL: enables, IEA; IBA
- ACAD11: enables, IEA
- ACAD9: enables, IEA

GO term: long-chain fatty acyl-CoA dehydrogenase activity
Catalysis of the reaction: a long-chain 2,3-saturated fatty acyl-CoA + H+ + oxidized [electron-transfer flavoprotein] = a long-chain (2E)-enoyl-CoA + reduced [electron-transfer flavoprotein]. A long-chain fatty acid has an aliphatic tail containing 13 to 22 carbons.
Identifier: GO:0004466
Synonyms: long-chain-acyl-CoA dehydrogenase activity
Parent terms: is a acyl-CoA dehydrogenase activity
